Relations of Homo sapiens SAMD7 in MSigDB transcription factor motif sets, through Pathway Commons

SAMD7 has its expression controlled by CEBPA; LEF1; LMO2; MAFG; NFE2L1; PITX2; ZEB1.